Organism: Homo sapiens
Source: Harmonizome dataset GeneRIF Biological Term Annotations
Set type: biological term
Association: gene-biological term associations from literature-supported statements describing functions of genes
Measurement: association by literature curation

Genes (10):
- AIRE (autoimmune regulator)
- CASR (calcium sensing receptor)
- CTLA4 (cytotoxic T-lymphocyte associated protein 4)
- EPO (erythropoietin)
- HLA-A (major histocompatibility complex, class I, A)
- HLA-B (major histocompatibility complex, class I, B)
- HLA-DQB1 (major histocompatibility complex, class II, DQ beta 1)
- HLA-DRB1 (major histocompatibility complex, class II, DR beta 1)
- HLA-DRB4 (major histocompatibility complex, class II, DR beta 4)
- TNF (tumor necrosis factor)

Gene list: polyglandular
